Organism: Homo sapiens
Source: Enrichr library Rummagene signatures
Set type: gene sets mined from supplementary tables of open-access papers
Resource: https://rummagene.com/

Labelled up (203):
ACO2, ACTN1, ADRM1, AKAP1, ALDH1B1, ALG3, AMD1, AMPD2, ANXA2, ANXA2P2, ANXA5, AREG, ARF5, ATP1B1, ATP2A3, ATP2B1, ATP5F1D, ATP5PB, BLTP2, BMP7, BOP1, CA9, CCDC85B, CCNH, CCT2,
CCT7, CDC37, CLIC1, CTPS1, CYB5A, DAP3, DGKZ, DHCR24, DNAJA1, DNAJB1, DNTT, DVL1, DVL1P1, EBNA1BP2, EEF1A2, EIF3B, EIF4G3, EIF5, EMG1, ESRRA, ETF1, EWSR1, EXOSC2, FAM50A, FBN2,
FH, FKBP1A, FKBP1C, FKBP5, FLNA, FN1, FOXM1, FOXO1, FXR1, G3BP1, GALNT3, GCLM, GCN1, GLG1, GOT2, GPLD1, GPS2, GSPT1, GSR, GSS, GTF3C2, HARS1, HCCS, HEXB, HMGCR,
HNRNPA0, HRAS, HSD17B10, HSPA4, HSPA5, HSPA9, HSPH1, IGFBP2, INPP4B, IRAK1, ITGB1, ITGB5, ITPR3, JAK1, KIAA0232, KLC1, KPNA1, KPNA4, LIPA, LPGAT1, LRP8, LRPAP1, LYN, MALL, MAN2C1,
MANF, MAP2K4, MAP7, MAPK9, MAPKAPK2, MCL1, MLLT11, MRPL58, MUC5AC, MYBL2, MYH9, MYL2, MYO18A, NAB2, NAPG, NCBP2, NCBP2L, NDUFV2, NFKB2, NME1, NMT1, NPC1, NRF1, OGT, PDAP1,
PDXK, PEA15, PHLDA1, PITPNB, PKN1, PNN, PPAT, PPIB, PPP1R8, PPP2R2A, PRDX2, PRKDC, PSMA1, PSMA3, PSMA5, PSMA6, PSMB1, PSMC1, PSMC3, PSMC5, PSMC6, PSMD1, PSMD11, PSMD14, PSMD4,
PUF60, PWP1, QSOX1, RAB1A, RAB27A, RAB4A, RABGGTB, RBBP6, RND3, RPS6KA3, RPS6KB1, S100A11, S100A13, SHB, SHC1, SLC25A13, SLC7A6, SMAD3, SMARCA4, SNRPA1, SNRPD3, SNRPF, SOX4, SQSTM1, SRM,
SRSF4, SRSF9, SSR1, SSRP1, STIP1, TAF7, TAX1BP3, TCEA1, TEAD4, TFRC, TGFB2, TGFBI, TIAL1, TMED9, TOP1, TRIO, TRPV6, TUFM, U2AF2, UBE2D2, USP5, USP7, VCL, XRCC6, YARS1,
ZFP36L1, ZNF3, ZYX

Gene set: PMC2263127-pone.0001816.s002.xls-Terms With Genes CCND1 up-Title
Study: PMC2263127
